Organism: Homo sapiens
Source: Harmonizome dataset DisGeNET Gene-Disease Associations
Set type: disease
Association: gene-disease associations curated from genetic association studies
Measurement: genetic association by data aggregation from genome-wide association and other genetic association studies

Genes (14):
TLR1 CSF2 CXCL13 CXCL10 TLR2 CCL2 IL6 CXCR5 AQP4 TLR6 IL2 IL10 IFNG LAMC2

Gene list: Neurosyphilis
Link: https://www.disgenet.org/browser/0/1/0/C0494053
